# negative regulation of protein import into nucleus (GO:0042308)

Organism: Caenorhabditis elegans
Source: WormEnrichr library Coexpression Predicted GO Biological Process 2018
Set type: genes predicted for the term from their co-expression with genes already linked to it

Genes (200):
vab-10 unc-26 ttc-7 dyn-1 vps-13D let-765 dgk-1 daf-4 qui-1 dep-1 sur-2 ark-1 cdk-12 F10G7.10 plc-1 hif-1 lin-17 pde-3 gck-4 mtm-3 sel-2 zfh-2 pmr-1 ubr-5 cfi-1
etr-1 syg-1 crb-1 mml-1 daf-1 skn-1 par-1 cam-1 cmtr-1 wnk-1 sma-9 tftc-1 egl-4 toca-1 zoo-1 cdh-3 unc-2 ssl-1 pry-1 exc-7 C24A8.6 syg-2 unc-79 camt-1 hgap-2
egl-10 syd-1 scc-2 pigw-1 lrk-1 olrn-1 sup-37 snx-27 csk-1 rict-1 aex-3 lin-36 piki-1 phkb-1 fzr-1 let-526 mgl-3 vps-50 daf-3 dhhc-8 gbb-1 pezo-1 unc-103 ptp-3 lin-13
dlg-1 lin-59 set-16 unc-33 pad-1 epg-5 mrck-1 R06F6.8 dhc-1 plx-1 lat-1 unc-40 rpm-1 pcf-11 F55F10.1 unc-10 rga-4 sea-2 mgl-2 tub-2 bug-1 nsf-1 dys-1 nhr-6 unc-71
hbl-1 spc-1 clr-1 sel-8 let-363 sax-7 myrf-2 prp-8 his-48 slo-1 rbc-1 unc-70 pifk-1A mca-3 cogc-1 unc-11 rimb-1 mnk-1 lin-14 cst-2 trr-1 nhl-2 sam-10 cdh-4 sax-2
vab-1 W07E11.1 chc-1 unc-16 jac-1 zag-1 che-3 let-711 eel-1 ten-1 pac-1 daf-5 peb-1 grk-2 tbc-17 ced-1 cls-3 gbf-1 pde-2 shn-1 unc-51 dpy-28 nurf-1 unc-73 unc-34
apc-17 gei-17 zfp-1 snf-6 afd-1 gap-2 mdt-15 daf-19 lrp-2 mel-11 plx-2 gpb-1 daf-8 ldb-1 agef-1 aat-3 rin-1 egl-2 snrp-200 hecd-1 gap-3 F47G4.4 tank-1 unc-44 lpd-3
tln-1 rabx-5 sma-1 trp-2 egl-27 depd-5 B0198.3 hda-4 unc-53 sec-16A.1 magi-1 ceh-44 src-1 arid-1 tol-1 gex-2 xrn-1 ama-1 egl-8 hpo-11 cbp-1 apa-2 tbc-13 madd-2 lad-2
